# cellular response to amyloid-beta

Organism: Gallus gallus
Source: Gene Ontology annotations
Aspect: biological process
Evidence codes: IEA electronic annotation

Any process that results in a change in state or activity of a cell (in terms of movement, secretion, enzyme production, gene expression, etc.) as a result of a amyloid-beta stimulus.

Genes annotated directly: involved in, IEA (16):
ABCC1 ITGA4 A0A8V0YDX3 IGF1 IGF1R TREM2 GRM5 LGMN CACNA2D1 CD36 PSEN1 EPHA4 APP FYN NGFR TLR4

Identifier: GO:1904646
Synonyms: cellular response to beta-amyloid
Parent terms: is a cellular response to nitrogen compound; is a cellular response to oxygen-containing compound; is a response to amyloid-beta
